L-cysteine catabolic process
Aspergillus nidulans FGSC A4, Gene Ontology annotations

The chemical reactions and pathways resulting in the breakdown of L-cysteine.

Identifier: GO:0019448
Synonyms: L-cysteine breakdown; L-cysteine catabolism; L-cysteine degradation
Parent terms: is a sulfur amino acid catabolic process; is a amino acid catabolic process; is a proteinogenic amino acid catabolic process
Aspect: biological process
Evidence codes: IBA biological aspect of ancestor

Genes annotated directly (1):
- ANIA_04081 (putative cysteine dioxygenase Cdo1): involved in, IBA
